Transcription factor: ZSCAN30 (zinc finger and SCAN domain containing 30)
Species: Homo sapiens
Database: ChEA3 tissue library, other lower GI
Content: genes co-expressed with the factor in samples of this tissue

Co-expressed genes (300):
ATAD2B, BRWD1, ZNF638, MON2, TET2, HACE1, FNTA, PGBD2, CPLANE1, RALGAPA1, UNC80, HECTD1, PCM1, ZNF224, SMAD2, AL023806.1, SRD5A1, AQR, RP11-536C10.3, PIK3C3, USP34, UBR5, ZBTB37, ATM, SMG1,
ZNF280D, ZNF37A, ARFGEF1, RICTOR, ZMYM2, PPIP5K2, ZNF207, MKLN1, TRPM7, N4BP2L2, TRAPPC3L, PIAS2, SMCHD1, CLN5, B4GALNT2, ZZZ3, MED13, RGPD6, RANBP2, TOGARAM1, RP11-749H20.3, TAS2R64P, PRDM5, SECISBP2, PHC3,
TPR, AC000367.1, RBM12B, DDHD1, LRP6, CFAP69, RIF1, CYB5R4, NCBP1, ARID2, MGA, HERC4, CHD1, SFT2D2, CLOCK, NF1, RAB11FIP1P1, BLTP1, STAG1, ATR, SNX13, TAS2R30, ZNF594, ZNF451, MATR3,
INTU, CLASP2, NHLRC2, ZNF254, DIS3, TECRL, RC3H1, ARIH1, FCRL5, UBR1, AC092881.1, PHF20L1, RELCH, ATF7IP, RP11-453N18.1, UBR3, FER, XRCC2, TPP2, ZNF441, UBE3A, DYNAP, PPM1D, DELEC1, PUS7L,
JMJD1C, CEP95, SPG11, FBXL4, CCDC169, ZBED6, USP33, ZNF480, ZNF782, ZNF780B, LCLAT1, TEX35, KIAA0825, CAPN7, MAB21L3, PTPN4, SCAF8, ZNF17, KANSL1L, EFCAB13, NIPBL, ZC3H11A, ICE2, PDS5A, ZNF678,
ZNF333, SPAG9, SHPRH, KCNV1, ALPK1, ZNF484, RP11-9J18.1, HTRA4, DOP1A, ZNF292, MBD5, ZNF621, ZNF780A, BRAF, TRIP11, MCM9, ERCC6, ZC3H11D, AC002400.1, XPO4, ZNF81, ZNF736, ZNF841, SP3, LATS1,
ZYG11B, RSPRY1, USP37, ASH1L, DYRK1A, TAS2R15P, POU5F2, MMS22L, ZNF776, ARHGEF12, TENT2, ZNF644, SETX, DYNC2H1, RP11-631M21.7, DMXL1, MTAP, BMPR1A, GPBP1, USP45, LTN1, PCNX4, TPH2, RASA1, GGNBP1,
CYP46A1, NKTR, DICER1, VPS13C, MYO9A, SCAF11, CEP192, AC073052.1, LHFPL5, TRAPPC11, GADL1, TIGD1, ANGEL2, RP11-484L7.2, CCDC125, NSD3, TTC17, ZNF43, RC3H2, VPS8, VPS54, PHF3, TRIM33, NAA25, TASOR2,
DMTF1, HNRNPLL, OTULIN, ASB4, AKAP11, ALG13, RPAP2, NOPCHAP1, CLK4, ZFYVE16, FBXO38, PSME4, SF3B1, TPRXL, SENP6, LECT2, RTTN, BIRC6, SLFN12L, GDAP2, ZNF670-ZNF695, PTBP2, ALG10B, CAPS2, MARCHF7,
RNF138P1, MAP3K1, RB1CC1, PLEKHA5, ZPBP2, RP11-157K17.5, USF3, SMAD4, PCF11, FAN1, AKR1B15, SMG1P3, TRIP12, EPG5, NUDT13, PIK3C2A, ZNF148, EPC2, BRWD3, SHOC1, ICE1, WFDC11, UGGT2, FBXO15, BRD10,
ZNF75D, RAB3GAP2, AC024560.3, INTS6, AP002962.1, TASOR, IQCF3, ADAM32, RNF169, TMC2, ZDHHC21, CDK13, THADA, ERCC6L2, RASA2, PPP6R3, NPAT, DOCK7, USP15, RUFY3, UTRN, RLF, DENND4A, DZIP3, RNF152,
DENND4C, ZBTB44, MLH3, PHIP, AFF4, HBS1L, GOLGB1, UHRF2, ATXN7, EVI5, BPTF, ZFYVE9, RNF138, RLIM, RESF1, MAP4K3, ZDHHC15, ZNF37BP, ZFX, SCFD1, OR11A1, CFLAR, PSMD10P1, MIB1, VPS13B
